PD135180
Homo sapiens, Probes & Drugs

Targets (4):
- JAK1 (Janus kinase 1): covalent; biochemical pActivity 5.6
- JAK2 (Janus kinase 2): covalent
- JAK3 (Janus kinase 3): covalent; biochemical pActivity 6.84
- TYK2 (tyrosine kinase 2): covalent
